# proline-tRNA ligase activity

Organism: Aspergillus nidulans FGSC A4
Source: Gene Ontology annotations
Aspect: molecular function
Evidence codes: IBA biological aspect of ancestor; IEA electronic annotation

Catalysis of the reaction: ATP + L-proline + tRNA(Pro) = AMP + diphosphate + L-prolyl-tRNA(Pro).

Genes annotated directly (1):
- ANIA_02150 (proline--tRNA ligase): enables, IBA; IEA

Identifier: GO:0004827
Synonyms: prolyl-tRNA synthetase activity
Parent terms: is a aminoacyl-tRNA ligase activity
